Organism: Schizosaccharomyces pombe
Source: PomBase single-locus phenotype annotations

Genes whose perturbation gives this phenotype (2):
- idn1 (gluconokinase): idn1delta (deletion, Enzyme assay data) PMID:28667014
- loz1 (zf-C2H2 type transcription factor): loz1delta (deletion, Other) PMID:28667014

Phenotype: increased cellular gluconate level
A cell phenotype observed in the vegetative growth phase of the life cycle in which the amount of gluconate measured in a cell is higher than normal.
Identifier: FYPO:0006131
Synonyms: increased cellular gluconate level during vegetative growth
Parent terms: is a increased level of substance in cell during vegetative growth
